Organism: Caenorhabditis elegans
Source: WormEnrichr library GO Molecular Function GeneRIF Predicted zscore
Set type: genes predicted for the term from their co-expression with genes already linked to it

Genes (200):
luc-7L3, Y50D7A.8, F56C9.10, taf-6.2, hecd-1, bltp-2, F41H10.3, maph-1.2, nte-1, sqv-5, set-9, Y59A8B.21, pipp-4P, ced-3, glp-1, ecps-1, uba-2, M03C11.3, ttc-7, lin-36, athp-1, cpg-1, C10G11.6, cye-1, znf-236,
rskn-1, Y48G1C.8, klp-19, nemp-1, scc-2, picd-1, F33E11.3, nmy-2, T19B4.5, imb-3, adpr-1, nos-1, dock-11, F26F2.7, cand-1, arid-1, let-711, C01F1.6, cyld-1, maco-1, smc-4, reps-1, M04F3.5, nefr-1, acs-13,
ppm-1.D, zyg-8, vps-15, M106.2, Y41D4B.4, wee-1.3, C32D5.10, npp-3, npp-6, scc-3, mtm-10, vbh-1, apc-17, lin-41, sinh-1, puf-10, ubr-5, dagl-2, inpp-4B, npp-10, nhl-2, cdk-2, npp-8, Y73B3A.1, mdt-17,
bris-1, rnp-8, zfr-1, F31F6.1, Y48G1BL.5, mrp-4, fnip-2, npp-7, hcp-1, kin-4, hrde-1, icp-1, unc-40, mrp-7, rbm-26, clk-2, pod-1, ssl-1, lem-2, ubxn-3, ztf-20, Y57A10A.31, Y71G12B.13, hum-2, gla-3,
cbd-1, depd-5, par-3, rpn-2, wago-1, gld-4, B0511.12, vps-50, usp-4, hpo-27, rme-2, cmtr-1, cul-3, Y56A3A.16, eel-1, mel-28, efa-6, wve-1, gap-3, attf-3, ama-1, rga-3, lat-1, Y53F4B.9, egg-6,
plx-1, npp-9, tbc-20, sas-1, T24B8.7, fcho-1, scpr-1, par-4, sqv-6, mask-1, rga-4, ZK688.5, T23H2.3, rbc-2, dna-2, gex-3, tsct-2, F13B12.6, lin-13, F54E12.2, let-765, hrpu-1, C06A1.4, gsox-1, nprt-1,
hpo-11, snf-6, Y54G11A.1, Y79H2A.3, pold-1, F45F2.10, pole-1, parp-1, npp-21, slmp-1, lex-1, cogc-1, pqn-20, ptc-1, uba-1, dgk-4, Y65A5A.2, ani-1, npp-14, npp-12, cip-2A, zyg-9, dhhc-8, vab-1, ints-1,
cept-2, prg-1, cnk-1, msh-6, K12D12.5, bath-40, H05L14.2, pad-1, mrck-1, xpd-1, mcm-2, sumv-1, mex-1, top-3B, rict-1, unc-71, D1044.6, W04A8.6, gld-1, psme-4, Y39A1A.22, pqn-87, snrp-200, chc-1, pup-2

Gene set: protease binding (GO:0002020)
